Organism: Caenorhabditis elegans
Source: Alliance of Genome Resources curated wild-type expression

Genes expressed here (4):
- hlh-2 (Helix-loop-helix protein hlh-2): (Nematoda Life Stage, immunohistochemistry) PMID:9187144
- elt-6 (Transcription factor elt-6): (Nematoda Life Stage, in situ reporter) PMID:11532911
- egl-18 (Putative transcription factor egl-18): (Nematoda Life Stage, in situ reporter) PMID:11532911
- ten-1 (EGF-like domain-containing protein;Teneurin-1;Tox-GHH domain-containing protein): (Nematoda Life Stage, in situ reporter) PMID:15936327

Structure: ABprappp
embryonic cell
Identifier: WBbt:0006702
Parent terms: is a embryonic cell
